Organism: Homo sapiens
Source: Enrichr library Rare Diseases GeneRIF ARCHS4 Predictions
Set type: genes associated with a disease
Resource: https://www.ncbi.nlm.nih.gov/gene/about-generif

Genes (200):
ABCD1, ACSL1, ADAM8, ADGRE2, AMPD3, ANAPC2, ANXA11, AP5B1, APOBR, AQP9, ARAP1, ARHGAP27, ARHGAP31, ARHGEF11, ARHGEF2, ARRB2, ATXN7L3, B4GALT5, BCL3, BCL6, CCR1, CCR5, CD14, CD4, CD68,
CEBPB, CHMP4B, CHPF2, CHST11, CHST15, CLCN7, CSF1R, CSF2RB, CTDSP1, CTSS, CTSZ, CYTH1, DENND5A, DNM2, EFHD2, EHBP1L1, EHD1, ELF4, ELL, EMILIN2, EML3, FBRS, FCGRT, FMNL1, FOSL2,
FURIN, GAA, GAK, GBP2, GMIP, GNAI2, GNS, GRAMD1A, GRINA, GRK2, GRN, HCK, HELZ2, HLA-A, ICAM1, IFNGR2, IGF2R, IL10RA, IL13RA1, IL17RA, IL4R, ISY1-RAB43, ITGAX, ITM2B, KDM6B,
KHNYN, KLF13, LAMP1, LAPTM5, LGALS9, LILRB2, LILRB3, LILRB4, LITAF, LRP10, LYN, MAN2B1, MAPKAPK2, MCL1, MGAT1, MINK1, MOB3C, MSN, MVP, MYH9, MYO9B, N4BP1, NADK, NBEAL2, NCF2,
NFKB1, NFKB2, NINJ1, NOD2, NPL, NUCB1, OGFR, OGFRL1, OSCAR, PACSIN2, PARP10, PFKFB3, PICALM, PIK3AP1, PIK3R5, PILRA, PIM3, PLAUR, PLEKHM2, PLEKHO1, PLEKHO2, PNPLA6, PPARD, PPP1R12C, PPP1R18,
PPP1R9B, PRKCD, PSAP, PTPRJ, RAB35, RAB5C, RAPGEF1, RARA, RELB, RIPK1, RNF19B, RPS6KA1, RXRA, SBNO2, SDF4, SECTM1, SH3BP1, SH3BP5L, SIGLEC1, SIGLEC9, SIRPA, SLC15A3, SLC43A2, SMAP2, SOD2,
SPI1, SQOR, SRC, STAT3, STAT6, STK40, STX11, SUN2, TAOK2, TAP1, TBC1D2B, TCIRG1, TEP1, TFE3, TGFB1, TGOLN2, THEMIS2, TICAM1, TLN1, TLR2, TLR4, TLR8, TMBIM1, TMEM127, TNFAIP2,
TNFRSF14, TNFRSF1A, TNFRSF1B, TNIP1, TOM1, TPCN1, TPP1, TRAF1, TRAPPC10, TRAPPC14, TRIM25, TYK2, TYMP, UNC93B1, UPF1, USF2, VASP, WDR1, WDR81, WDTC1, ZC3H12A, ZDHHC5, ZNF710, ZSWIM8, ZYX

Gene set: Kikuchi disease
